# SKM1

Organism: Homo sapiens
Source: Harmonizome dataset CCLE Cell Line Gene CNV Profiles
Set type: cell line
Association: gene-cell line associations by copy number variation of gene across cell lines
Measurement: copy number variation by microarray

High copy number (85):
- CFHR4 (complement factor H related 4)
- CRHR1 (corticotropin releasing hormone receptor 1)
- GIMAP2 (GTPase, IMAP family member 2)
- MIR4435-2HG (MIR4435-2 host gene)
- MIR548F3 (microRNA 548f-3)
- PDXDC1 (pyridoxal dependent decarboxylase domain containing 1)
- SHLD2P3 (shieldin complex subunit 2 pseudogene 3)
- TBC1D3C (TBC1 domain family member 3C)
- RPL31P11 (ribosomal protein L31 pseudogene 11)
- CFAP418-AS1 (CFAP418 antisense RNA 1)
- UQCRB (ubiquinol-cytochrome c reductase binding protein)
- SNX29 (sorting nexin 29)
- FPGT-TNNI3K (FPGT-TNNI3K readthrough)
- TNNI3K (TNNI3 interacting kinase)
- BMPR2 (bone morphogenetic protein receptor type 2)
- OPRL1 (opioid related nociceptin receptor 1)
- CELP (carboxyl ester lipase pseudogene)
- CEL (carboxyl ester lipase)
- TRMT9B (tRNA methyltransferase 9B (putative))
- OCM2 (oncomodulin 2)
- GAB1 (GRB2 associated binding protein 1)
- BOK-AS1 (BOK antisense RNA 1)
- FCGR2B (Fc gamma receptor IIb)
- CDC73 (cell division cycle 73)
- PML (PML nuclear body scaffold)
- LRBA (LPS responsive beige-like anchor protein)
- FGF12 (fibroblast growth factor 12)
- LY75 (lymphocyte antigen 75)
- LY75-CD302 (LY75-CD302 readthrough)
- RYR3 (ryanodine receptor 3)
- SCAPER (S-phase cyclin A associated protein in the ER)
- PTPRG (protein tyrosine phosphatase receptor type G)
- CSMD1 (CUB and Sushi multiple domains 1)
- LRRC69 (leucine rich repeat containing 69)
- LINC01012 (long independently transcribed non-coding RNA 1012)
- XKR6 (XK related 6)
- MORC4 (MORC family CW-type zinc finger 4)
- GGNBP2 (gametogenetin binding protein 2)
- LOC100506990
- MST1L (macrophage stimulating 1 like (pseudogene))
- SGCZ (sarcoglycan zeta)
- DEFB109A (defensin beta 109A (pseudogene))
- DLG1 (discs large MAGUK scaffold protein 1)
- SFMBT1 (Scm like with four mbt domains 1)
- DOCK10 (dedicator of cytokinesis 10)
- LOC649352 (ubiquitin carboxyl-terminal hydrolase 17-like protein 2-like)
- FGFR1 (fibroblast growth factor receptor 1)
- LHFPL3 (LHFPL tetraspan subfamily member 3)
- RAF1 (Raf-1 proto-oncogene, serine/threonine kinase)
- CCL4L2 (C-C motif chemokine ligand 4 like 2)
- CCL4L1 (C-C motif chemokine ligand 4 like 1)
- CCL3L3 (C-C motif chemokine ligand 3 like 3)
- CCL3L1 (C-C motif chemokine ligand 3 like 1)
- CCDC102B (coiled-coil domain containing 102B)
- SV2C (synaptic vesicle glycoprotein 2C)
- TRIM6 (tripartite motif containing 6)
- TRIM6-TRIM34 (TRIM6-TRIM34 readthrough)
- GNG2 (G protein subunit gamma 2)
- NTM (neurotrimin)
- PTPRT (protein tyrosine phosphatase receptor type T)
- DPP10 (dipeptidyl peptidase like 10)
- C6 (complement C6)
- CFH (complement factor H)
- NBPF6 (NBPF member 6)
- OC90 (otoconin 90)
- HHLA1 (HHLA1 neighbor of OC90)
- ATP11A (ATPase phospholipid transporting 11A)
- HPYR1 (Helicobacter pylori responsive 1)
- PCDHA10 (protocadherin alpha 10)
- CCDC88A (coiled-coil and HOOK domain protein 88A)
- KCNQ3 (potassium voltage-gated channel subfamily Q member 3)
- DNAAF11 (dynein axonemal assembly factor 11)
- TMEM71 (transmembrane protein 71)
- SLA (Src like adaptor)
- PHF20L1 (PHD finger protein 20 like 1)
- FAM135B (family with sequence similarity 135 member B)
- TG (thyroglobulin)
- ENPP2 (ectonucleotide pyrophosphatase/phosphodiesterase 2)
- UTP23 (UTP23 small subunit processome component)
- AARD (alanine and arginine rich domain containing protein)
- RAD21 (RAD21 cohesin complex component)
- RAD21-AS1 (RAD21 antisense RNA 1)
- MIR3610 (microRNA 3610)
- EIF3H (eukaryotic translation initiation factor 3 subunit H)
- MAL2 (mal, T cell differentiation protein 2)

Low copy number (1862):
TSPAN11, CNGA2, ABR, EXD3, FMN2, BMPER, PCNT, IFTAP, COL27A1, CD9, MGC27382, RASAL1, TMEFF2, DNAJB6, CNPY2, PA2G4, IL23A, PAN2, ZC3H10, RPL41, APOF, STAT2, ESYT1, MIP, SPRYD4,
GLS2, H2BW1, NACA, PRIM1, PTGES3, ATP5F1B, BAZ2A, SNORD59B, SNORD59A, TAC3, RBMS2, METTL1, AVIL, EEF1AKMT3, TSFM, DTX3, B4GALNT1, ARHGEF25, SLC26A10P, AGAP2, TSPAN31, MARCHF9, AGAP2-AS1, CDK4, DYRK2,
NLRP11, PRDM5, TMEM63A, RPS26, RAB5B, PMEL, CDK2, SUOX, DGKA, IKZF4, PYM1, DNAJC14, TMEM198B, MMP19, ORMDL2, OR6C75, SARNP, OR6C65, GDF11, CD63, OR6C76, OR6C2, RDH5, OR2AP1, ERBB3,
ITGA7, BLOC1S1, BLOC1S1-RDH5, TMT1B, OR6C70, OR6C68, OR6C4, OR9K2, OR6C3, UBE3C, FOXA2, COQ10A, CS, MYL6, MYL6B, NABP2, SLC39A5, RNF41, TIMELESS, SCP2, LHX5, SDSL, CFAP73, SLC8B1, SDS,
DDX54, RITA1, DRC10, TPCN1, PEX10, ZBTB39, ACKR5, MYO1A, NAB2, NEMP1, STAT6, SHMT2, COXFA4L2, MIR1228, HSD17B6, R3HDM2, STAC3, ARHGAP9, LRP1, NXPH4, INHBE, INHBC, CYP4F2, MIR26A2, DCTN2,
MBD6, DDIT3, MARS1, PIP4K2C, CAND1, PXN-AS1, PXN, PLA2G1B, SIRT4, RPLP0, BICDL1, RAB35, MIR1178, PRKAB1, RPL6, COX6A1, TRIAP1, GATC, SRSF9, MSI1, DYNLL1, NRAV, TRAFD1, TMEM116, NAA25,
ERP29, KCTD10, MIR4472-2, HRK, OR6C74, OR6C6, OR10A7, PHETA1, TPCN2, PTPRB, TBX3, ANKRD52, SMARCC2, PLBD2, HSPB8, RDH16, SDR9C7, LOC100506844, ATP23, ZFC3H1, THAP2, FAABTP, TBC1D15, MRS2P2, RAB21,
LLPH, HELB, TMBIM4, RPSAP52, LYZ, MIR1279, YEATS4, LRRC10, CCT2, MIR3913-2, MIR3913-1, OS9, LCORL, HAPLN1, RAN, CALCOCO1, NPFF, MIR196A2, HOXC13-AS, HOTAIR, HOXC11, HOXC10, HOXC13, HOXC12, TARBP2,
AMHR2, PRR13, MAP3K12, PCBP2, SP7, SLC61A1, ITGB7, CSAD, ZNF740, RARG, IGFBP6, ZNF185, CSRNP2, POP5, RNF10, MIR4498, OAS1, HECTD4, ADAM1A, LOC100240734, LINC02381, MIR3198-2, MYL2, VHRT, MMAB,
UBE3B, GIT2, ALKBH2, USP30-AS1, MAP1LC3B2, LINC00173, PEBP1, RFC5, NFE2, COPZ1, MIR148B, ITGA5, ZNF385A, GPR84, GTSF1, SH2B3, MAPKAPK5-AS1, ALDH2, TAMALIN, ATG101, ACVR1B, KRT7, LINC00592, KRT81, FOXN4,
PCED1B-AS1, PCED1B, AMIGO2, MIR4698, LRIG3, SUDS3, AAAS, MYG1, PFDN5, ESPL1, MIR620, FBXO21, NOS1, LOC339166, WSB2, FIGNL2, ANKRD33, GLI1, CTDSP2, CYP27B1, TBX5, TBX5-AS1, GLI2, KIF5A, TSPAN8,
IRAK3, CPSF6, LOC100507250, SLC35E3, RAP1B, SNORA70G, KCNMB4, CNOT2, BEST3, OAS2, STX2, LINC01257, CAMKK2, ATF7, KCNH3, MCRS1, FAM186B, LOC100652999, ATP5MC2, TMPRSS12, HOXC9, HOXC8, HOXC6, TUBA1C, RHEBL1,
HNRNPA1, TUBA1A, LOC283335, CBX5, PRPH, SPATS2, LOC100335030, DNAJC22, TROAP, C1QL4, RND1, PRKAG1, KMT2D, WNT10B, DDX23, CACNB3, DDN, SP1, MIR4701, ADCY6, ABCC1, SPMIP11, CCNT1, LINC02389, TBC1D30,
KRT6B, KRT6C, KRT6A, KRT5, SNORA2B, KRT3, KRT1, KRT2, KRT74, KRT73, KRT72, KRT76, KRT82, LETMD1, HIGD1C, TMT1A, KRT71, MIR4700, HNF1A-AS1, UNC119B, ACADS, MLEC, HNF1A, COQ5, RPH3A,
OAS3, DTX1, LOC100240735, MIR615, SMUG1, HOXC5, HOXC4, PPP1CC, MIR4497, HVCN1, ANAPC7, TCTN1, TCHP, FAM222A, FAM222A-AS1, RAD9B, ARPC3, ATP2A2, MVK, GPN3, VPS29, FAM216A, UNG, USP30, IFT81,
C12orf76, ANKRD13A, SPRING1, RNFT2, VSIG10, OR6C1, MAPKAPK5, MUCL1, GLYCAM1, CUX2, DCD, LACRT, NCKAP1L, PPP1R1A, PDE1B, TESPA1, NEUROD4, SNORA49, LOC100130238, EP400P1, DDX51, GALNT9, NOC4L, LINC01465, MIRLET7I,
MON2, NR4A1, KRT80, LINC02874, KRT86, FRMD6-AS2, TBK1, XPOT, PPTC7, LINC00934, GNS, MIR548Z, MIR548C, SCN8A, PTPN11, TCTN2, FKBP11, ARF3, CPM, MSRB3, TRHDE-AS1, HMGA2, NUP107, MDM2, PTPRR,
IFNG, IL26, SAXO6, IL22, ZNF140, ZNF84, RXYLT1, SOAT2, RPAP3, WIF1, LMBR1L, TUBA1B, DHH, P2RX4, OASL, SMARCD1, ASIC1, LOC283332, AQP2, MIR1293, LIMA1, AQP6, AQP5, FMNL3, CERS5,
COX14, GPD1, RACGAP1, FAM186A, BCDIN3D-AS1, BCDIN3D, PRPF40B, TMBIM6, C12orf75, APPL2, NOPCHAP1, SLC11A2, WNT1, CARD11, SLC4A8, KRT18, KRT79, KRT78, SNORA2C, KANSL2, SNORA2A, MIR1291, DAZAP2, KRT77, AVPR1A,
BIN2, POU6F1, TFCP2, CELA1, TMEM233, SPPL3, CABP1, FBXW8, FLJ12825, SEMA5B, OR10P1, CCDC63, GLTP, TRPV4, SVOP, DAO, CCDC60, ACAD10, LRCOL1, ATXN7L3B, SLC16A7, SFSWAP, MMP17, RIC8B, PUS1,
EP400, CRY1, TMEM263, MRPL19, C12orf56, ASCL1, PAH, LINC00485, SNRNP35, RILPL1, MIR3908, RILPL2, TMED2, DDX55, KMT5A, LINC00474, DRC2, LEMD3, LOC100505978, TCP11L2, LALBA, OR8S1, ENDOU, ANP32D, LYLDT1,
ZNF641, H1-7, ASB8, PFKM, CCDC184, OR10AD1, SENP1, COL2A1, TMEM106C, ANAPC5, CDK2AP1, MTRFR, NCKAP5L, KICS2, MLXIP, EIF4B, CLIC5, KRT4, SMAGP, GALNT6, GCN1, CORO1C, SELPLG, TMEM119, FICD,
ISCU, SART3, P2RX2, MTERF2, HCFC2, BRAP, SYCP3, DRAM1, FBRSL1, GNPTAB, ZNF10, ACVRL1, WASHC3, FZD10, FZD10-AS1, NFYB, TMEM268, ATP6V1G1, LOC100507377, MIR455, NT5DC3, ULK1, DSCAML1, CKAP4, MED13L,
MIR3922, C12orf42, SNORA70C, TRIM32, ZNF26, RASSF3, FRMD6, ATP6V0A2, EIF2B1, TRHDE, MIR4304, ARL6IP4, OGFOD2, RAB3IP, ELK3, HAL, METAP2, DPY19L2, SLC48A1, PITPNM2, LOC100507091, MORN3, P2RX7, MPHOSPH9, BCL7A,
FAIM2, WASHC4, DIABLO, B3GNT4, IL31, VPS33A, PSMD9, GLT8D2, TDG, HSP90B1, UQCC6, MIR3652, SLC41A2, SLC38A2, SSH1, USP15, SPIC, ARL1, ALDH1L2, MIR331, MIR3685, VSTM1, NUP37, LOC100190940, PIWIL1,
SLC25A18, MIR372, MIR373, MIR371B, MIR371A, PPM1H, TFPT, NUAK1, IGF1, CDKAL1, GLIPR1L1, CAPS2, MIR516B1, MIR518A2, MIR517C, MIR522, MIR521-1, MIR519A1, MIR527, MIR520H, MIR516A1, MIR518E, TMEM86B, PMCH, PPP6R1,
HSPBP1, BRSK1, LGR5, SLC17A8, AMDHD1, LOC100287944, RFX4, PARPBP, GTF2H3, CLIP1, CLIP1-AS1, CCDC62, HCAR3, HCAR1, DENR, HIP1R, LTA4H, CCDC38, C12orf43, USP44, CDK17, LARP4, TARM1, HDAC7, RAPGEF3,
PRPF31, CNOT3, LENG1, ORAI1, SBNO1, LRRC43, SETD1B, LINC01089, HPD, TSEN34, KRT84, ABCB9, VPS37B, LILRB5, LILRB1, LILRA2, LILRA1, LILRP2, RHOF, TMEM120B, LAIR2, KIR3DX1, MYBPC1, LAIR1, UTP20,
SCYL2, DEPDC4, MIR4749, PTOV1, LILRA4, CDC42EP5, LENG9, TTYH1, LOC728739, LENG8, MIR4751, PTPRH, PWP1, PRDM4, ASCL4, ZNF605, ZNF268, MIR135A2, MIR1251, ALX1, TSPAN19, SLC6A15, TGFBR3, SLC9A7P1, MIR4303,
CACNG6, TNFSF15, TNFSF8, LOC100505478, NLRP12, CEP83-DT, MIR5700, MIR5188, UBC, DHX37, LINC00943, OSCAR, NDUFA3, MYADM, GLIPR1L2, KRR1, GLIPR1, KCNC2, ZNF784, MIR520E, MIR519E, MIR515-1, MIR515-2, MIR523, MIR525,
MIR520C, MIR520A, MIR521-2, MIR519D, MIR526A1, MIR524, MIR520F, MIR517A, MIR520B, MIR518C, MIR518B, MIR518F, MIR526B, MIR1283-1, MIR519C, MIR518D, MIR518A1, MIR1283-2, MIR519B, MIR516B2, MIR526A2, MIR516A2, SRRM4, MIR519A2, SSC5D,
SBK2, SBK3, ZNF628, NAT14, SHISA7, ISOC2, ZNF865, ZNF524, ZNF579, FIZ1, IL11, KMT5C, COX6B2, GARIN5B, TMEM190, TMEM150B, GAS2L3, HCAR2, ZCCHC8, RSRC2, MIR618, MIR4699, MIR617, MYF5, MYF6,
DIP2B, NLRP4, PTOV1-AS1, WSCD2, KRT8, HNRNPA1P10, TMC4, RNF34, MBOAT7, ATF1, CFAP251, BBS10, KRT83, MIR1323, MIR498, MIR512-2, MIR512-1, ALG10, NCR1, TBC1D17, MIR4750, LILRB2, MKRN9P, EPS8L1, MIR4752,
DNAAF3, PPP1R12C, NTS, SYT5, RASSF9, SIGLEC16, CHPT1, SLC38A4, PGAM5, TMPO-AS1, LOC643770, SNORA53, AACS, H3-5, LINC00939, LOC100128554, SYT10, TNS2, APAF1, ACTR6, MIR517B, MIR520G, MIR520D, CCDC106, EPN1,
ZNF581, ZNF580, UBE2S, CCDC92, RCN3, RPL28, TMEM238, ADM5, CPT1C, MIR5088, PRMT1, BCL2L12, IRF3, FCAR, SCAF1, NOSIP, PRRG2, RRAS, PRR12, BLTP3B, KNTC1, LINC00944, FRS2, NTN4, SNRPF,
SRGAP1, NLRP13, FUZ, MED25, VDR, NR2C1, ZFHX3, IKBIP, OSBPL8, AMBP, LILRA5, KIF12, DPRX, ZNF284, LILRB4, IPO8, LINC00941, WHRN, MYO1H, AKT1S1, PNKP, TNNI3, KLF12, SLC15A4, LRRIQ1,
TMPO, SLC25A3, CACNG8, MIR935, CACNG7, RFLNA, MIR1252, TWF1, AKNA, LRRC37A5P, GNG10, UGCG, MIR4668, SHOC1, SUSD1, TNC, NDUFA12, KRT19P2, MIR492, RESF1, EFR3A, LOC440117, PLEKHG7, CLLU1-AS1, CLLU1,
MIR1827, GOLGA2P5, APOE, TOMM40, NECTIN2, U2AF2, KIR2DL3, LINC00938, FCGRT, NLRP9, MIR150, SNORD32A, SNORD34, SNORD33, RPL13A, RPS11, SNORD35A, SNORD35B, ZNF664, BCL3, DNAH10, CEACAM16, MIR4531, CEACAM19, TSKS,
AP2A1, EPYC, CCER1, KERA, LUM, CCDC59, LIN7A, RLIG1, ZC3H11D, CEP290, TMTC3, FBXO46, CSRP2, ZDHHC17, CMKLR1, LOC728084, KDM2B, MIR642B, MIR642A, SLC46A2, CAPRIN2, KLF4, PHLDA1, NAP1L1, CIT,
TTC41P, CEP83, LOC100379224, ZNF225, ZNF224, ZNF234, DKFZP434J0226, ZNF45, IGFL2, IZUMO2, ZNF155, ZNF221, ZNF230, POLE3, ALAD, HDHD3, ZNF112, ZNF235, SNAR-D, SNAR-B2, SNAR-B1, BSPRY, C9orf43, NLRP7, SIGLEC11,
ZNF222, ZNF223, RSPH6A, VEZT, ZNF473, OR13C4, OR13F1, STAB2, IGSF23, FLT3LG, PIH1D1, ALDH16A1, IRAK4, PUS7L, ORM1, DMWD, DMPK, OR13D1, LOC286367, OR13C9, MIR3612, ZNF180, GIPR, ZNF229, SNRPD2,
QPCTL, ZNF285, SMIM17, ZNF470, ZNF71, ANKLE2, CBLC, TRAPPC6A, APOC4-APOC2, RELB, CLASRP, APOC4, APOC1, GEMIN7, APOC1P1, ZNF296, PPP1R37, BCAM, APOC2, BLOC1S3, EXOC3L2, ALG10B, YAF2, ZCRB1, SOCS2-AS1,
SOCS2, MRPL42, LRRK2, NLRP5, KITLG, POC1B-GALNT4, GALNT4, KCNC3, NAPSB, LRRC4B, ASPDH, JOSD2, SYT3, EMC10, NR1H2, POLD1, GARIN5A, SPIB, NAPSA, MYH14, LINC00615, DCN, YARS2, ACSS3, LOC388553,
SIX5, PPP1R12A, NLRP8, OR2K2, FLJ13224, SINHCAF, E2F7, DUSP6, LOC284379, MIR330, EML2-AS1, EML2, GPR4, ABCD2, REDIC1, DKKL1, GALP, RPS9, DDX11, SLC17A7, GFY, PTH2, DENND5B-AS1, OTOGL, ZNF813,
ATF5, RAD23B, PPP3R2, RNF20, ZNF226, SYMPK, ZNF227, ZNF233, NANOS2, FOXA3, LOC100505715, IGFL1, IGFL3, PTPRQ, IRF2BP1, SLC31A2, MYPOP, FKBP15, PRPF4, RNF183, CDC26, SCAF11, RGS3, WDR31, OR13C3,
OR13C8, TESC, TNNT1, GOLGA3, CHFR, CLPTM1, PXMP2, ACACB, GP6, ZNF808, SLC38A1, TMEM160, SCARB1, IGFL4, NIPSNAP3A, NIPSNAP3B, MIR320E, FKRP, STRN4, SLC1A5, NEDD1, PVR, CEACAM22P, ZNF835, ZFP28,
NKPD1, ZNF331, NOVA2, NUDT4, ATP2B1, DBX2, MYBPC2, ETFBKMT, AMN1, PKP2, CD37, TEAD2, FRRS1L, ACTL7B, ACTL7A, MIR32, TMEM245, ABITRAM, POLR3B, BIRC8, FAM90A27P, VN1R4, ZNF845, METTL25, DNM1L,
TXN, DENND5B, ZSCAN5B, TXNDC8, KIF21A, ERCC1, POLR1G, ZC3H4, PPM1N, ZNF787, ZNF444, KASH5, ZSCAN5A, FOSB, RTN2, TPM3P9, PPP1R13L, OR51A2, ZNF428, SRRM5, ZNF576, CADM4, PGAP4, SMC2, PNMA8B,
PNMA8A, ZNF404, SLC31A1, FAM225A, TAL2, SAE1, CLEC11A, ZFP37, ZNF137P, SHISA6, ATP2B1-AS1, ZNF701, ZNF534, NPAS1, ARHGAP35, ZNF347, INIP, CCDC61, MIR769, PGLYRP1, PTGIR, DACT3, GNG8, DACT3-AS1, PRKD2,
BTG1, SNAR-E, LOC392196, AP2S1, ZNF705D, LINC00507, ZNF582-DT, ZNF583, ZNF667-AS1, ZNF471, GXYLT1, ZNF542P, UBE2N, PRKACB, ZNF611, ZNF600, RACGAP1P1, POC1B, ARID2, TAFA2, C19orf81, ZNF321P, ZNF320, KRT75, TMEFF1,
CAVIN4, MIR4324, MSANTD3-TMEFF1, SLC6A16, ELP1, VN1R2, GRIN3A, G3BP1, GPR32, SNORD88C, VASP, SNX30, ZNF618, ETHE1, LYPD3, ZNF575, PHLDB3, KCNN4, IRGC, SMG9, PLAUR, LYPD5, IRGQ, PINLYP, BAAT,
ZNF189, MRPL50, ALDOB, PPP5D1P, ZNF283, CCDC8, MEIS3, TAOK3, ZNF473CR, NDE1, FKTN, MYH11, MIR3190, MIR3191, BBC3, INAFM1, SHANK1, ZNF880, MIR643, ZNF528, ZNF610, NCOR2, MUSK, ZNF665, ZIM2,
PEG3-AS1, MIMT1, PEG3, ABTB3, SNX29P1, FGD4, TMEM38B, CEACAM20, ZNF667, PPHLN1, PRICKLE1, INTS13, ANO4, PLEKHA8P1, NAPA-AS1, KPTN, NAPA, STX17-AS1, MSANTD3, PTPN3, CTNNAL1, ZNF677, ZNF483, PTGR1, ECPAS,
PPP2R1A, ZNF836, SNORD88A, SNORD88B, ACP4, C19orf48P, ZNF616, KLK3, ZNF765, ZNF761, SELENOW, TPRX1, NOP53, SNORD23, ZNF175, LINC01530, CEACAM18, SIGLEC8, SIGLEC6, ERGIC2, FAR2, ERVV-2, ERVV-1, PPP5C, MARK4,
SLC8A2, KCNJ14, CYTH2, FSD1L, SIGLEC9, SIGLEC7, CKM, CCDC9, SLC44A1, DELEC1, ZNF766, ZNF480, RASIP1, MAMSTR, FUT1, IZUMO1, FGF21, ZNF578, EMP3, TMEM143, ODAD1, ZNF114, CARD8-AS1, DNAJC25, DNAJC25-GNG10,
ZNF415, HSDL2, MIR2278, MIR3074, MIR24-1, MIR27B, MIR23B, FGFR1OP2, LINC02393, NAV3, SLC35D2, ZNF160, OR51A4, XPA, NCBP1, CCDC180, LOC643339, EEA1, ZNF541, SNAR-F, ETFRF1, ASTN2-AS1, ZNF702P, ANP32B, HEMGN,
TRMO, ZNF816, FGD6, PRG1, FOXE1, TEX101, SIGLEC17P, TEX10, CD33, IGLON5, SIGLECL1, CLDND2, C19orf84, VSIG10L, ETFB, NKG7, LIM2, MIR4302, RASSF8-AS1, SIGLEC10, LOC100129083, SSPN, BHLHE41, ZNF816-ZNF321P, TMCC3,
KLK5, KLK8, KLK9, KLK12, KLK10, KLK11, KLK14, KLK13, CTU1, DDX11-AS1, KIR3DL3, C5AR2, C5AR1, CPNE8, TMEM277P, KLK1, FAM225B, KRT85, PSG3, DBP, CA11, NTN5, SPHK2, RPL18, HIF3A,
SLC5A8, KLKP1, KLK4, HSPB7, LMTK3, ZNF614, ZNF432, RDH13, MRPS35, REP15, MANSC4, HAS1, FPR1, MIR125A, MIR99B, MIRLET7E, SPACA6, CNTN1, SYNGR4, KDELR1, ADAMTS20, AURKC, ZNF805, ZNF460, LINC01619,
CABP5, PLA2G4C, HSD17B14, BCAT2, FANCC, TM7SF3, MED21, C12orf71, PSG8, USP17L7, RBM19, LOC100132781, CTSV, ZNF782, ZNF510, HABP4, ZNF367, LOC441455, PRXL2C, ZNF749, ZNF17, VN1R1, CALM3, LOC158434, HSD17B3,
USP17L2, GAS2L1P2, TDRD7, TMOD1, SUGT1P4-STRA6LP-CCDC180, LOC100499484, ZNF613, ZNF350, ZNF615, FAM66D, BMAL2, CACNA1C-IT3, FPR2, CACNA1C-AS4, NELL2, LYPD4, RABAC1, DMRTC2, ATP1A3, ARHGEF1, RPS19, CD79A, IRAG2, LINC02909, STX17,
ALG2, SEC61B, NANS, DCP1B, LINC00940, KLK6, KLK7, PAPPA, CEACAM8, EHD2, GALNT12, ANKRD11, OPA3, ZNF525, TRIM14, XRCC1, CRX, ZNF883, OVCH1, ANKS6, SPACA4, SACK1E, BICRA, ATXN2, DEFB130A,
LOC100133267, NR4A3, KCNA7, ZIM3, NTF4, LIN7B, CGB8, CGB5, CGB7, CGB1, CGB2, SNAR-G1, SNAR-G2, CGB3, LHB, SNRNP70, ZNF264, RUVBL2, DUXA, C19orf73, VRK3, PPP1R15A, PLEKHA4, TULP2, USP18,
LOC100507424, RHNO1, CACNA1C-AS1, NRIP2, LOC283440, TULP3, ITFG2, FKBP4, CDC14B, ZNF304, TRAPPC2B, ZNF547, ZNF543, ZNF548, ZNF772, ZNF582, LINC00092, SULT2A1, MIR4754, ZNF497, A1BG-AS1, A1BG, ZNF837, TSTD2, ZNF649,
MLIP, CEACAM7, CEACAM6, CEACAM3, GRIK5, ZNF574, CEACAM21, CEACAM4, DNAI7, CYLC2, TGFBR1, ERP44, TRPM4, CD177, RASSF8, LINC00477, ZNF324B, CEACAM1, PLPPR1, ELSPBP1, OR13C5, DHX34, SULT2B1, KLHL42, ZNF446,
ZNF416, ZIK1, ZNF134, ZNF530, ZNF586, ZNF776, FKBP1AP1, SLC27A5, CARD8, ZNF549, ZNF550, ZNF256, PRKCG, SIGLEC14, FBP1, FBP2, PTHLH, FOXM1, FTL, GYS1, USP29, DHDH, PAWR, PHACTR3, STK38L,
SLC71A3P, LPAR1, LOC158435, RPS5, OR13C2, SNAR-C3, SNAR-C4, LOC646862, ZNF584, HRC, ZSCAN22, ZNF577, ERCC6L2-AS1, NR1H4, CEACAM5, TBC1D2, MIR3649, ERF, GSK3A, ZNF526, LRTM2, FBXL14, CXCL17, ZNF664-RFLNA, ZNF8,
SIGLEC12, CLCNKA, KIR2DL1, ABCA1, GRWD1, PRAMEF10, PRAMEF4, ZNF324, ZNF211, ZNF773, ZSCAN4, ZNF671, ZNF841, PTBP3, MIR920, MIRLET7F1, MIRLET7A1, MIRLET7D, SLC71A2, LINC02603, NUTM2F, MIR4291, BARX1, PTPDC1, ANKRD19P,
BICD2, ZNF83, KIAA1958, NUCB1, FAM120AOS, FGD3, NINJ1, SNORA84, MIR3651, LINC00475, NOL8, LOC100128361, FPR3, ANO6, MIR4323, LOC100505622, ZNF468, TACR1, OGN, TPH2, DEDD2, LINC00942, ADIPOR2, INVS, ZNF274,
CORO2A, ZNF544, BSPH1, ZNF154, ZNF551, CCDC91, ZNF587, ZNF552, GOLT1B, POLE, PPFIA3, BRI3BP, SYT1, C19orf18, LOC100128398, ZSCAN1, ZNF169, TMEM117, GRIN2D, ASPN, TMTC2, BAX, LOC100132077, SUSD3, FAM120A2P,
OMD, LOC100128076, IPPK, ZNF419, AOPEP, RAD52, CNFN, LIPE, TMEM145, C9orf152, IQGAP2, ZNF587B, ZBTB45, SPX, RECQL, LDHB, ZNF418, ZNF606, ZNF484, KLC3, LOC100507346, FAM120A, PHF2, ETNK1, C2CD5,
WNK2, RFPL4A, ERCC6L2, UGT2B17, POU2F2, PAFAH1B3, CIC, PRR19, KCNA5, HNRNPK, QNG1, MIR7-1, SLC28A3, SLC39A11, ZNF417, ZNF814, PPFIBP1, PYROXD1, CMAS, ZNF135, MIR4670, CRADD, PLXNC1, KCNA1, TIGAR,
PRMT8, NFIL3, PARP11, ITPR2, PDZRN4, SPTLC1, ZBTB46, ZNF28, GARIN6, ISCA1, MEGF8, KDM5A, ZNF329, SVEP1, RMI1, GKAP1, ZSCAN18, KCNJ8, IAPP, ROR2, LOC100129316, ECM2, MIR3910-1, MIR3910-2, FGF23,
FERRY3, RAD51AP1, KCNA6, GALNT8, NDUFA9, DYRK4, FGF6, TMTC1, AUH, GADD45G, TUT7, SPATA31D5P, SPATA31D4, LINC01501, TLE1, EPB41L4B, NAA35, CCDC77, UBQLN1, IDNK, SLC6A13, KIF27, MIR4290, ABCC9, GLT1D1,
LOC286238, MIR4289, S1PR3, SLCO1A2, GAS1, LOC100506834, LIG1, CKS2, MIR3153, PALM2AKAP2, AKAP3, KRAS
